Organism: Homo sapiens
Source: Enrichr library BioPlex 2017
Set type: proteins that physically interact with the named protein or belong to its complex
Resource: http://bioplex.hms.harvard.edu/

Genes (17):
- BYSL (bystin like)
- GPATCH4 (G-patch domain containing 4 (gene/pseudogene))
- H1-1 (H1.1 linker histone, cluster member)
- H1-6 (H1.6 linker histone, cluster member)
- NIFK (nucleolar protein interacting with the FHA domain of MKI67)
- PDGFB (platelet derived growth factor subunit B)
- PRR11 (proline rich 11)
- RPL7 (ribosomal protein L7)
- RPS14 (ribosomal protein S14)
- RRP8 (ribosomal RNA processing 8)
- RRS1 (regulator of ribosome synthesis 1)
- SART3 (spliceosome associated factor 3, U4/U6 recycling protein)
- SEC31A (SEC31 homolog A, COPII component)
- STX12 (syntaxin 12)
- STX7 (syntaxin 7)
- ZNF324B (zinc finger protein 324B)
- ZNF414 (zinc finger protein 414)

Gene set: NOC4L
